# DUX4 (double homeobox 4)

Organism: Homo sapiens
Source: ChEA3 tissue library, muscle
Content: genes co-expressed with the factor in samples of this tissue

Co-expressed genes (300):
RP13-177J6.1, RP13-177J6.2, SSU72L1, SSU72L3, CT476828.15, CT476828.7, CT476828.8, OR4F14P, RP11-432M8.18, LINC03052, FEM1AP3, SSU72P6, RP11-321E2.2, RPS17P11, HM190170.1, RP11-432M8.14, RFPL4AP1, RP11-554D14.5, PRAMEF29P, OR4F15, AC079395.1, OR4A8, RP11-432M8.15, RP11-81M19.1, RP11-440D17.2,
UBTFL3, DEFB117, RP11-432M8.16, MTND1P35, DUX4L1, DUX4L2, DUX4L3, DUX4L5, DUX4L6, UBTFL5, RP13-177J6.4, H2BC2P, NRSN1, FAM90A16, AC130360.7, FRG2GP, UBTFL2, OSBPL9P2, CH17-223I5.10, OR4A11P, AC020915.2, UBTFL7, DUXB, RFPL4AL1, CH17-223I5.1,
RP11-432M8.12, SSU72L6, BIRC8, USP29, RP11-432M8.20, RAD23BP3, RP11-432M8.10, PDZPH1P, RP11-29B11.5, RP11-440D17.6, UBTFL1, FRG2FP, CT476828.1, CT476828.10, CT476828.12, CT476828.13, CT476828.14, CT476828.16, CT476828.17, CT476828.18, CT476828.19, CT476828.2, CT476828.23, CT476828.24, CT476828.25,
CT476828.3, CT476828.4, CT476828.6, CT476828.9, RP11-1137G4.4, TRIM49, DUX4L8, CD5L, RFPL4A, RP11-471N19.1, MTCO2P32, RP11-529A4.5, RP5-836E8.1, OR4A12P, OR2AD1P, RP11-554D14.1, KRT18P65, OR8A2P, CTD-2353N24.1, CT476828.11, CT476828.22, CTD-2593A12.2, PRELID3BP7, REXO1L6P, PRAMEF32P,
SERF1AP1, RP11-321E2.11, RP11-72M10.7, AC004006.2, PRAMEF4, RP11-219H23.2, RP11-321E2.10, RP11-88I21.1, SLC6A3, UBQLN1P1, RP11-317P15.6, OR4A16, AC084121.17, RP11-432M8.5, ALG1L15P, PRELID3BP6, RP11-366M4.19, PLEKHG7, RP11-63E5.1, RPS7P2, RP3-344J20.3, TRIM49D2, RP11-738O11.12, CTD-3162L10.5, PRAMEF35P,
PRAMEF7, PRELID3BP4, PRAMEF2, PRAMEF27, RPS14P7, STMN1P2, TRIM49D1, ZNF735, TRIM64B, ZNF679, RP11-72M10.2, RP11-369J21.11, RP11-432M8.21, SPAG11A, RP11-219H23.1, CTC-360J11.7, FOXO1B, SNAI1P1, AC009237.13, RP11-404J24.1, B3GALNT2P1, SSU72L2, PRAMEF22, RP11-735A19.3, FAM90A23,
DDX4, PRR20C, OR10H1, FAM90A15, CXorf51B, BCL2L2-PABPN1, PRAMEF31P, OOSP1P1, KRT18P20, RP11-960H2.2, PRAMEF10, TRIM53AP, AP000648.3, SPMAP2, RP11-651J20.1, CTD-2557P19.4, DBR1, TMEM244, DPPA3, RP11-735A19.2, TRIM51FP, CTBP2P2, ZSCAN5B, AC004870.5, TRIM53BP,
MBD3L4, RP11-432M8.9, RP11-321E2.6, PRAMEF11, OR2AO1P, USP17L7, MBD3L3, EXOSC10, TRIM51G, SSU72L4, PRR20A, PRR20B, PRR20D, PRR20E, OR5AL2P, ZYG11AP1, DBET, RP11-248E9.4, TEC, CTA-369K23.1, PRSS59P, FRG2EP, FAM90A21P, KDM4E, MBD3L2,
HNRNPCL1, LEUTX, TRIAP1P1, RP11-501H19.2, SAMD9, RP11-1396O13.13, PRAMEF30P, CTD-2117L12.3, IFI44, FRG2C, RP11-738O11.9, NUP58P1, ABHD17AP8, PRAMEF1, SPMIP9, OSBPL9P3, TRIM34, TRIM51HP, OR5AL1, RP11-313I2.8, HERC5, UBTFL6, RP11-174C7.3, DUXA, RP11-56P9.11,
PRAMEF18, RP11-432M8.19, C1DP3, H2BC1, ISG15, RP4-620E11.5, SSU72L5, RP11-707M1.9, AC073091.2, PRAMEF12, CEACAM18, RP11-366M4.12, CTC-278L1.1, PRAMEF5, CTD-2342I9.1, RP11-313I2.7, PRAMEF17, GSG1L2, OR5W1P, RP11-618I10.1, RP11-439I14.1, KRT8P37, AC024082.3, IFI6, PRSS58,
RP11-60C6.6, RP11-432M8.8, ZNF90P2, GBP3, UTS2, UGT2B24P, RP11-424I3.1, RP11-163O19.10, IFIT1, RP11-432M8.13, ZNF217, WDR47, RP11-1217F2.22, AC000041.10, TRIM49B, IFI44L, MX1, FAM90A1, TRIM21, MTND4P1, RP11-846F4.14, OR51C4P, FAM90A22, CTC-512J14.5, RP11-107P7.1,
CCR8, HERC6, IFIT3, ZNF654, PRR23D1, ZSCAN5DP, PRAMEF14, CD274, RP11-432M8.11, TRBV11-1, PRAMEF6, FRG2, ZNF80, UGT2B28, ZZZ3, ZNF705A, DUX4L7, RP11-529J17.1, RP11-335M9.1, OXSR1, ZNF214, PHOX2B, PLSCR1, LRRC17, TBC1D3P6
